# decreased filamentous actin level

Organism: Schizosaccharomyces pombe
Source: PomBase single-locus phenotype annotations

A cell phenotype in which the amount of filamentous actin measured the cell is lower than normal when the cell is in the vegetative growth phase of the life cycle. The total actin level (globular and filamentous actin) may be normal or abnormal.

Genes whose perturbation gives this phenotype (2):
- bzz1 (diacylglycerol-binding protein Bzz1): bzz1-deltaSH3 (partial_amino_acid_deletion, Not assayed or wild type, microscopy) PMID:21885283
- myp2 (Myo3-like myosin II heavy chain myp2): myo3::ura4+ (disruption, Not assayed or wild type, cell growth assay) PMID:9459302

Identifier: FYPO:0005476
Synonyms: decreased cellular F-actin level; decreased cellular filamentous actin level; decreased filamentous actin level during vegetative growth; reduced filamentous actin level
Parent terms: is a decreased protein level during vegetative growth
